Organism: Homo sapiens
Source: Harmonizome dataset WikiPathways Pathways 2014
Set type: pathway

Genes (101):
- ASCL1 (achaete-scute family bHLH transcription factor 1)
- AXIN1 (axin 1)
- AXIN2 (axin 2)
- BMP4 (bone morphogenetic protein 4)
- BMP7 (bone morphogenetic protein 7)
- CDH1 (cadherin 1)
- CDH2 (cadherin 2)
- CDH6 (cadherin 6)
- CDH7 (cadherin 7)
- COL11A2 (collagen type XI alpha 2 chain)
- COL2A1 (collagen type II alpha 1 chain)
- CTBP2 (C-terminal binding protein 2)
- CTNNB1 (catenin beta 1)
- DCT (dopachrome tautomerase)
- DLL1 (delta like canonical Notch ligand 1)
- DLL3 (delta like canonical Notch ligand 3)
- DLL4 (delta like canonical Notch ligand 4)
- DLX5 (distal-less homeobox 5)
- DMBX1 (diencephalon/mesencephalon homeobox 1)
- DVL1 (dishevelled segment polarity protein 1)
- DVL2 (dishevelled segment polarity protein 2)
- DVL3 (dishevelled segment polarity protein 3)
- ETS1 (ETS proto-oncogene 1, transcription factor)
- FGF19 (fibroblast growth factor 19)
- FGF2 (fibroblast growth factor 2)
- FGF8 (fibroblast growth factor 8)
- FGFR1 (fibroblast growth factor receptor 1)
- FGFR2 (fibroblast growth factor receptor 2)
- FGFR3 (fibroblast growth factor receptor 3)
- FOXD3 (forkhead box D3)
- FZD3 (frizzled class receptor 3)
- GBX2 (gastrulation brain homeobox 2)
- GFAP (glial fibrillary acidic protein)
- GJB1 (gap junction protein beta 1)
- GSK3B (glycogen synthase kinase 3 beta)
- HAND1 (heart and neural crest derivatives expressed 1)
- HDAC1 (histone deacetylase 1)
- HDAC10 (histone deacetylase 10)
- HDAC11 (histone deacetylase 11)
- HDAC2 (histone deacetylase 2)
- HDAC3 (histone deacetylase 3)
- HDAC4 (histone deacetylase 4)
- HDAC5 (histone deacetylase 5)
- HDAC6 (histone deacetylase 6)
- HDAC7 (histone deacetylase 7)
- HDAC8 (histone deacetylase 8)
- HDAC9 (histone deacetylase 9)
- HES1 (hes family bHLH transcription factor 1)
- HES5 (hes family bHLH transcription factor 5)
- HEY2 (hes related family bHLH transcription factor with YRPW motif 2)
- HOXA1 (homeobox A1)
- HOXB1 (homeobox B1)
- ID1 (inhibitor of DNA binding 1)
- ISL1 (ISL LIM homeobox 1)
- ITGB1 (integrin subunit beta 1)
- LHX1 (LIM homeobox 1)
- LHX2 (LIM homeobox 2)
- LHX5 (LIM homeobox 5)
- MBP (myelin basic protein)
- MIA (MIA SH3 domain containing)
- MITF (melanocyte inducing transcription factor)
- MPZ (myelin protein zero)
- MSX1 (msh homeobox 1)
- MSX2 (msh homeobox 2)
- MYB (MYB proto-oncogene, transcription factor)
- MYC (MYC proto-oncogene, bHLH transcription factor)
- NEUROG1 (neurogenin 1)
- NFKB1 (nuclear factor kappa B subunit 1)
- NFKB2 (nuclear factor kappa B subunit 2)
- NOTCH1 (notch receptor 1)
- NOTCH2 (notch receptor 2)
- NOTCH3 (notch receptor 3)
- NOTCH4 (notch receptor 4)
- OLIG1 (oligodendrocyte transcription factor 1)
- OLIG2 (oligodendrocyte transcription factor 2)
- OLIG3 (oligodendrocyte transcription factor 3)
- PAX3 (paired box 3)
- PAX7 (paired box 7)
- PHOX2B (paired like homeobox 2B)
- PMP22 (peripheral myelin protein 22)
- PRTG (protogenin)
- RBPJ (recombination signal binding protein for immunoglobulin kappa J region)
- RHOB (ras homolog family member B)
- SMAD1 (SMAD family member 1)
- SNAI1 (snail family transcriptional repressor 1)
- SNAI2 (snail family transcriptional repressor 2)
- SOX10 (SRY-box transcription factor 10)
- SOX5 (SRY-box transcription factor 5)
- SOX9 (SRY-box transcription factor 9)
- TBX6 (T-box transcription factor 6)
- TCF4 (transcription factor 4)
- TCF7L1 (transcription factor 7 like 1)
- TFAP2A (transcription factor AP-2 alpha)
- TFAP2B (transcription factor AP-2 beta)
- TLX2 (T cell leukemia homeobox 2)
- TWIST1 (twist family bHLH transcription factor 1)
- WNT1 (Wnt family member 1)
- WNT3A (Wnt family member 3A)
- WNT8A (Wnt family member 8A)
- ZIC1 (Zic family zinc finger 1)
- ZIC5 (Zic family zinc finger 5)

Gene set: Neural Crest Differentiation(Homo sapiens)
Link: http://www.wikipathways.org/instance/WP2064_r79263
